sclerotome development
Mus musculus, Gene Ontology annotations

The progression of the sclerotome over time, from its initial formation to the mature structure. The sclerotome is the portion of the somite that will give rise to a vertebra.

Identifier: GO:0061056
Parent terms: is a mesenchyme development; part of somite development
Aspect: biological process
Evidence codes: IEP expression pattern; IMP mutant phenotype

Genes annotated directly (4):
- Meox1 (mesenchyme homeobox 1): involved in, IMP PMID:15024065; IMP PMID:19520072
- Pax1 (paired box 1): involved in, IEP PMID:7743923
- Scx (scleraxis scleraxis bHLH transcription factor): involved in, IEP PMID:7743923
- Sfrp2 (secreted frizzled-related protein 2): involved in, IEP PMID:10654605
